# Porencephaly

Organism: Homo sapiens
Source: Enrichr library DisGeNET
Set type: genes associated with a disease
Resource: https://www.disgenet.org

Genes (10):
- AR (androgen receptor)
- COL4A1 (collagen type IV alpha 1 chain)
- COL4A2 (collagen type IV alpha 2 chain)
- F5 (coagulation factor V)
- IS1 (Adolescent idiopathic scoliosis)
- LPA (lipoprotein(a))
- PLOD1 (procollagen-lysine,2-oxoglutarate 5-dioxygenase 1)
- PRH1 (proline rich protein HaeIII subfamily 1)
- PRH2 (proline rich protein HaeIII subfamily 2)
- TP63 (tumor protein p63)
